# amyotrophic lateral sclerosis type 11

Organism: Homo sapiens
Source: GenCC gene-disease validity submissions

Genes (1):
- FIG4 (FIG4 phosphoinositide 5-phosphatase): limited (autosomal dominant, ClinGen) PMID:17556371 PMID:19118816; strong (autosomal dominant, Genomics England PanelApp); limited (unknown, Labcorp Genetics (formerly Invitae)) PMID:12710507 PMID:19118816; moderate (autosomal recessive, PanelApp Australia) PMID:19118816 PMID:20301623

Identifier: MONDO:0012945
